Module: M16.34 Gene transcription
Species: Homo sapiens
Database: BloodGen3 blood transcription modules
Module aggregate: A36
Method: co-expression across 16 blood transcriptome conditions

Genes (56):
- ABCC13 (ATP binding cassette subfamily C member 13 (pseudogene))
- AKAP19 (A-kinase anchoring protein 19)
- AKAP9 (A-kinase anchoring protein 9)
- AKT1S1 (AKT1 substrate 1)
- ANK1 (ankyrin 1)
- ANKRD9 (ankyrin repeat domain 9)
- BPGM (bisphosphoglycerate mutase)
- CTSE (cathepsin E)
- DENND1A (DENN domain containing 1A)
- DIP2A (DIP2 acetate--CoA ligase A)
- DYRK3 (dual specificity tyrosine phosphorylation regulated kinase 3)
- FAM13A (family with sequence similarity 13 member A)
- FLCN (folliculin)
- GJC2 (gap junction protein gamma 2)
- GNA12 (G protein subunit alpha 12)
- GYPA (glycophorin A (MNS blood group))
- H2BC26 (H2B clustered histone 26)
- HBE1 (hemoglobin subunit epsilon 1)
- ILRUN (inflammation and lipid regulator with UBA-like and NBR1-like domains)
- KANK2 (KN motif and ankyrin repeat domains 2)
- LIMS1 (LIM zinc finger domain containing 1)
- LOC388931
- LOC400174
- LOC401002
- LOC641972
- LRRC75A (leucine rich repeat containing 75A)
- MAOA (monoamine oxidase A)
- HS.107801
- HS.390407
- HS.568705
- MAP3K21 (mitogen-activated protein kinase kinase kinase 21)
- MSI2 (musashi RNA binding protein 2)
- MYL4 (myosin light chain 4)
- NATD1 (N-acetyltransferase domain containing 1)
- PAGE2 (PAGE family member 2)
- PIP5K1B (phosphatidylinositol-4-phosphate 5-kinase type 1 beta)
- PLEKHM1P1 (pleckstrin homology and RUN domain containing M1 pseudogene 1)
- RHCE (Rh blood group CcEe antigens)
- RN7SK (RNA component of 7SK nuclear ribonucleoprotein)
- SAXO5 (stabilizer of axonemal microtubules 5)
- SEC14L4 (SEC14 like lipid binding 4)
- SGO1 (shugoshin 1)
- SLC14A1 (solute carrier family 14 member 1 (Kidd blood group))
- SLC25A51 (solute carrier family 25 member 51)
- SLC6A10P (solute carrier family 6 member 10, pseudogene)
- SNX15 (sorting nexin 15)
- SOX6 (SRY-box transcription factor 6)
- SPMIP2 (sperm microtubule inner protein 2)
- ST6GALNAC4 (ST6 N-acetylgalactosaminide alpha-2,6-sialyltransferase 4)
- SUZ12P1 (SUZ12 pseudogene 1)
- SYF2 (SYF2 pre-mRNA splicing factor)
- TGM2 (transglutaminase 2)
- TP53BP2 (tumor protein p53 binding protein 2)
- TRIM10 (tripartite motif containing 10)
- TSPAN7 (tetraspanin 7)
- USP12 (ubiquitin specific peptidase 12)
